PMC3145766-pone.0022856.s007.xlsx-Down-reg-overrep-bp-BINGO-Unnamed 62
Homo sapiens, Enrichr library Rummagene signatures

Study: PMC3145766
Set type: gene sets mined from supplementary tables of open-access papers
Resource: https://rummagene.com/

Labelled down (11):
GINS3 TMEM119 NSUN5 EXOSC10 SPRED1 NSUN5P2 GSTO2 AMD1 RHBDF1 PPT1 PRIM1
